Cell type: Myeloid derived suppressor cell (MDSC), Brain, Glioma
Species: Homo sapiens
Database: CellMarker 2.0
Cell Ontology: CL:0000889
Papers: Immunogenomic analysis reveals LGALS1 contributes to the immune heterogeneity and immunosuppression in glioma. International journal of cancer 2019 (PMID 30613962)
Tissue: Brain
Condition: Glioma

Marker genes (3):
- CD14 (CD14 molecule): experiment (PMID 30613962)
- FUT4 (fucosyltransferase 4): reported as CD15; experiment (PMID 30613962)
- CD33 (CD33 molecule): experiment (PMID 30613962)
